Organism: Caenorhabditis elegans
Source: WormEnrichr library Phenotype AutoRIF Predicted zscore
Set type: genes predicted for the term from their co-expression with genes already linked to it

Genes (200):
adr-1, ain-2, alg-2, ani-1, apr-1, arrd-4, asd-1, attf-2, bath-9, baz-2, bed-1, bet-2, C04A11.2, C05D9.7, C07D10.5, C09E7.4, C33A11.2, C35E7.5, C50F2.2, C52B9.8, cam-1, capg-1, cbp-1, ccr-4, cdc-14,
cdc-25.2, cdh-4, cdk-4, cdl-1, cdt-1, ced-4, ced-9, ceh-58, chd-3, chd-7, chdp-1, cht-1, citk-1, cls-3, cnk-1, cnt-2, coh-1, csk-1, cya-1, cyk-4, daf-1, daf-19, dcap-2, dpff-1, dpy-21,
dpy-22, dpy-26, dpy-27, dpy-28, dscc-1, dsh-2, ebax-1, EEED8.15, efl-1, efn-4, egl-27, emb-5, ergo-1, eya-1, F12F6.1, F31A3.5, F33E2.5, F44F1.6, F46H5.4, F53B3.5, F54D5.5, fbxc-40, fbxc-51, gei-4, gex-2,
grld-1, gsp-2, hcp-6, hel-1, hil-3, his-24, his-72, hlh-2, hmg-1.2, hmp-1, hmp-2, hmr-1, hrpa-1, hrpr-1, hst-6, icp-1, igcm-3, ing-3, inx-3, isw-1, jmjd-2, K10C3.4, kal-1, kle-2, lag-1,
lat-1, let-418, let-526, let-711, lgl-1, lido-9, lsd-1, lsy-12, lsy-2, lsy-22, mab-20, maco-1, mbk-2, mcd-1, mcm-7, mec-8, mel-11, mep-1, mes-4, mig-14, mig-38, mtm-3, nhr-20, nlr-1, noca-1,
nono-1, nrd-1, nrde-3, panl-3, par-3, pbrm-1, phf-10, pig-1, pis-1, pkn-1, plk-1, pola-1, pqe-1, pqn-59, pqn-65, ptp-3, R09F10.3, rbr-2, rif-1.1, sam-10, sam-4, sax-3, scc-1, scc-3, sdc-1,
sdn-1, set-16, skr-21, smc-3, smk-1, snrp-200, snx-27, sop-2, sor-1, spat-3, spdl-1, src-1, sto-1, sup-17, sur-2, swan-1, swsn-1, swsn-2.2, swsn-4, swsn-6, swsn-7, sys-1, T09B4.5, T24B8.3, T26C12.3,
tam-1, ten-1, tlk-1, tol-1, top-2, tres-1, tsp-21, ulp-2, unc-40, unc-59, unc-71, unc-84, vab-1, W05H9.2, W05H9.4, wnk-1, xpo-1, Y39G8B.2, Y42H9AR.4, Y49A10A.2, Y77E11A.7, zen-4, zfp-1, ZK1053.4, ZK484.3

Gene set: cell type morphology variant
